Organism: Homo sapiens
Source: Enrichr library Rummagene kinases
Set type: gene sets mined from supplementary tables of open-access papers
Resource: https://rummagene.com/

Genes (239):
AACS, ACADVL, ADM2, AKR1A1, ALG2, ALG5, ANG, ANXA6, ARCN1, ARF1, ARF4, ARFGAP3, ARFIP2, ARL1, ARMCX3, ATP8B2, B9D1, CALR, CALU, CANX, CCDC163, CCPG1, CDK2AP2, CETN2, CHPF,
CISD2, CKAP4, COG3, COPA, COPB1, COPB2, COPE, COPG1, COPZ1, CREB3, CREB3L2, CRELD1, CRELD2, DAD1, DAP, DDIT3, DDOST, DDX49, DERL2, DERL3, DNAJB11, DNAJB9, DNAJC10, DNAJC12, DNAJC25,
DNAJC25-GNG10, DNAJC3, DUSP16, DYRK4, ECI2, EDEM1, EDEM2, EHD1, EIF2AK3, ENTPD7, ERLEC1, ERO1B, ERP29, ERP44, FAM174B, FAM3C, FBXO16, FICD, FKBP11, FKBP14, FKBP1A, FKBP1C, FKBP2, FNDC3A, FTSJ1,
GABARAPL1, GABARAPL3, GALK2, GMPPA, GMPPB, GOLGA2, GOLGA5, GOLGB1, GOLPH3L, GORASP2, GOSR2, HERPUD1, HID1, HM13, HMGCS1, HSD17B4, HSD17B7, HSP90B1, HSP90B2P, HSPA13, HSPA5, HYOU1, KCNK6, KDELR2, LARP1B,
LIPA, LMAN1, LMAN2, LRRC59, LYSMD3, MAGT1, MANF, MBNL2, MCFD2, MESD, MGAT2, MLEC, MOGS, MORF4L2, MPV17L2, MSTO1, MTDH, MTFP1, MTFR1, MYDGF, NANS, NFXL1, NUCB1, NUCB2, NUS1,
OS9, OSTC, P4HB, PAIP2B, PDIA3, PDIA4, PDIA5, PDIA6, PDXK, PGM3, PJA2, PLOD1, PLOD3, PLPP5, PPIB, PRDX4, PREB, PRRC1, QPCTL, RAB1A, RAB24, RABAC1, RHOQ, RNASE4, RPL36A,
RPL36AL, RPN1, RPN2, RRBP1, RUSF1, RWDD2A, SARAF, SDF2L1, SDF4, SEC11C, SEC13, SEC23B, SEC24C, SEC24D, SEC31A, SEC61A1, SEC61B, SEC61G, SEC63, SEL1L, SELENOK, SELENOM, SELENOS, SERP1, SF3B5,
SH3BGRL3, SHC1, SIL1, SLC10A7, SLC1A4, SLC33A1, SLC35B1, SLC35D4, SLC38A10, SLC39A14, SLC39A7, SLC52A1, SLC52A2, SMIM14, SND1, SPCS2, SPCS3, SRM, SRP19, SRP68, SRP72, SRPRA, SRPRB, SSR1, SSR2,
SSR3, SSR4, ST6GALNAC4, STARD4, STT3A, STX5, SURF4, SYVN1, TBL2, TMED10, TMED2, TMED3, TMED7, TMED7-TICAM2, TMED9, TMEM165, TMEM214, TMEM258, TMEM39A, TMEM41B, TMEM50B, TRABD, TRAM1, TSPYL2, TTC17,
TXNDC11, TXNDC15, TXNDC5, UAP1, UFM1, UGDH, USO1, WARS1, WFS1, WIPI1, XBP1, YIF1A, YIF1B, ZFAND2A

Gene set: PMC8906867-pbio.3001569.s011.xlsx-HEK And SupT1 Up XBP1s ATF6-S7 Data List Of Genes Upregulated In Both HEK293DAX And SupT1DAX Cells For XBP1s ATF6 Vs Basal EPHA3
Study: PMC8906867
